GO term: acylphosphatase activity
Species: Drosophila melanogaster
Database: Gene Ontology annotations
Description: Catalysis of the reaction: an acyl phosphate + H2O = a carboxylate + phosphate.
Identifier: GO:0003998
Parent terms: is a pyrophosphatase activity
Aspect: molecular function
Evidence codes: IBA biological aspect of ancestor; IDA direct assay; IEA electronic annotation

Genes annotated directly (2):
- Acyp (Acylphosphatase): enables, IDA PMID:9744795; IEA; IBA
- Acyp2 (Acylphosphatase 2): enables, IDA PMID:12560098; IEA; IBA

Genes annotated directly: enables, IEA; IBA (4):
- CG14022 (uncharacterized protein)
- CG34161 (uncharacterized protein)
- CG11052 (uncharacterized protein)
- CG18371 (uncharacterized protein)
